# potassium ion import across plasma membrane

Organism: Candida dubliniensis CD36
Source: Gene Ontology annotations
Aspect: biological process
Evidence codes: IEA electronic annotation

The directed movement of potassium ions from outside of a cell, across the plasma membrane and into the cytosol.

Genes annotated directly (1):
- TRK1 (Trk1p): acts upstream of or within, IEA

Identifier: GO:1990573
Parent terms: is a potassium ion transmembrane transport; is a inorganic cation import across plasma membrane
